# hypogonadotropic hypogonadism 2 with or without anosmia

Organism: Xenopus laevis
Source: Alliance of Genome Resources disease annotations
Evidence codes: IEA electronic annotation

A hypogonadotropic hypogonadism that has material basis in heterozygous mutation in the FGFR1 gene on chromosome 8p11, sometimes in association with mutation in other genes.

Associated genes (2):
- fgfr1.L (fibroblast growth factor receptor 1 L homeolog): implicated via orthology, IEA based on FGFR1 (Hsa)
- fgfr1.S (fibroblast growth factor receptor 1 S homeolog): implicated via orthology, IEA based on FGFR1 (Hsa)

Identifier: DOID:0090083
Synonyms: HH2; KAL2; Kallmann syndrome 2
Parent terms: is a autosomal dominant disease; is a hypogonadotropic hypogonadism; is a Kallmann syndrome
